# sulfotransferase activity

Organism: Sus scrofa
Source: Gene Ontology annotations
Aspect: molecular function
Evidence codes: IBA biological aspect of ancestor; IEA electronic annotation

Catalysis of the transfer of a sulfate group from 3'-phosphoadenosine 5'-phosphosulfate to the hydroxyl group of an acceptor, producing the sulfated derivative and 3'-phosphoadenosine 5'-phosphate.

Genes annotated directly: enables, IEA; IBA (15):
CHST10, CHST13, CHST12, SULT2B1, CHST8, LOC100621352, A0A287BE02, SULT4A1, LOC100152150, A0A287AYE9, CHST11, CHST14, CHST9, A0A287B2C9, SULT6B1

Genes annotated directly: enables, IEA (33):
CHST7, DSEL, LOC100522551, A0A287BPX1, SULT1B1, SULT1C4, CHST2, NDST3, HS6ST2, NDST4, NDST2, HS6ST3, HS3ST2, CHST1, HS3ST3A1, HS3ST5, HS6ST1, SULT1C2, UST, CHST3, WSCD1, SULT1C3, HS3ST4, SULT1E1, SULT2A1,
HS3ST6, NDST1, HS2ST1, CHST15, SULT1A3, HS3ST3B1, CHST4, HS3ST1

Further genes annotated to more specific terms (7):
- TPST1 (tyrosylprotein sulfotransferase 1)
- TPST2 (tyrosylprotein sulfotransferase 2)
- A0A287A169
- GAL3ST2 (galactose-3-O-sulfotransferase 2)
- GAL3ST1 (galactose-3-O-sulfotransferase 1)
- GAL3ST4 (galactose-3-O-sulfotransferase 4)
- GAL3ST3 (galactose-3-O-sulfotransferase 3)

Identifier: GO:0008146
Synonyms: sulphotransferase activity
Parent terms: is a transferase activity, transferring sulphur-containing groups
Child terms with annotated genes: N-acetylglucosamine 6-O-sulfotransferase activity (6); alcohol sulfotransferase activity (1); aryl sulfotransferase activity (10); protein-tyrosine sulfotransferase activity (3); flavonol 3-sulfotransferase activity (1); steroid sulfotransferase activity (2); N-acetylgalactosamine 4-sulfate 6-O-sulfotransferase activity (2); galactose 3-O-sulfotransferase activity (4); proteoglycan sulfotransferase activity (25)
